positive regulation of humoral immune response
Canis lupus familiaris, Gene Ontology annotations

Any process that activates or increases the frequency, rate, or extent of a humoral immune response.

Identifier: GO:0002922
Synonyms: up regulation of humoral immune response; up-regulation of humoral immune response; upregulation of humoral immune response
Parent terms: is a regulation of humoral immune response; is a positive regulation of immune response
Regulates: positively regulates humoral immune response
Child terms with annotated genes: positive regulation of antimicrobial humoral response (3); positive regulation of complement activation (4)
Aspect: biological process
Evidence codes: IEA electronic annotation; ISS sequence or structural similarity

Genes annotated directly (3):
- CCR7 (C-C motif chemokine receptor 7): involved in, IEA
- ZP3 (zona pellucida glycoprotein 3): involved in, ISS
- ZP4 (zona pellucida glycoprotein 4): involved in, IEA

Further genes annotated to more specific terms (7):
ACOD1, C3, CFP, IL17F, IL1B, KLK7, PHB1
